Organism: Candida dubliniensis CD36
Source: Gene Ontology annotations
Aspect: biological process
Evidence codes: IEA electronic annotation

Genes annotated directly (1):
- GIT2 (Git2p): acts upstream of or within, IEA

GO term: intracellular phosphate ion homeostasis
A homeostatic process involved in the maintenance of a steady state level of phosphate ions within a cell.
Identifier: GO:0030643
Synonyms: cellular phosphate ion homeostasis; intracellular Pi homeostasis
Parent terms: is a phosphate ion homeostasis; is a intracellular chemical homeostasis
